Organism: Homo sapiens
Source: Harmonizome dataset Reactome Pathways
Set type: pathway
Association: protein-pathway associations from curated pathways
Measurement: association by literature curation

Genes (170):
AGO1, AGO2, AGO3, AGO4, AKT1, AKT1S1, AKT2, AKT3, BAD, BCL10, BTC, BTRC, CARD11, CASP9, CD19, CD28, CD80, CD86, CDKN1A, CDKN1B, CHUK, CREB1, CUL1, EGF, EGFR,
ERBB2, ERBB3, ERBB4, EREG, FBXW11, FGF1, FGF10, FGF16, FGF17, FGF18, FGF19, FGF2, FGF20, FGF22, FGF23, FGF3, FGF4, FGF5, FGF6, FGF7, FGF8, FGF9, FGFR1, FGFR2, FGFR3,
FGFR4, FOXO1, FOXO3, FOXO4, FRS2, FYN, GAB1, GRB2, GSK3A, GSK3B, HBEGF, HRAS, IKBKB, IKBKG, IRS1, IRS2, KIT, KITLG, KL, KLB, KRAS, LCK, MALT1, MAP3K7, MAPKAP1,
MDM2, MIR26A1, MIR26A2, MLST8, MOV10, MTOR, NFKB1, NFKBIA, NFKBIB, NFKBIE, NR4A1, NRAS, NRG1, NRG2, NRG3, NRG4, PDGFA, PDGFB, PDGFRA, PDGFRB, PDPK1, PHLPP1, PHLPP2, PIK3CA, PIK3CB,
PIK3CD, PIK3R1, PIK3R2, PIK3R3, PRKCB, PSMA1, PSMA2, PSMA3, PSMA4, PSMA5, PSMA6, PSMA7, PSMA8, PSMB1, PSMB10, PSMB11, PSMB2, PSMB3, PSMB4, PSMB5, PSMB6, PSMB7, PSMB8, PSMB9, PSMC1,
PSMC2, PSMC3, PSMC4, PSMC5, PSMC6, PSMD1, PSMD10, PSMD11, PSMD12, PSMD13, PSMD14, PSMD2, PSMD3, PSMD4, PSMD5, PSMD6, PSMD7, PSMD8, PSMD9, PSME1, PSME2, PSME3, PSME4, PSMF1, PTEN,
PTPN11, RASGRP1, RASGRP3, REL, RELA, RICTOR, RPS27A, RPS6KB2, SKP1, THEM4, TNRC6A, TNRC6B, TNRC6C, TRAT1, TRIB3, TSC2, UBA52, UBB, UBC, VAV1

Gene list: Downstream signaling events of B Cell Receptor (BCR)
Link: http://www.reactome.org/PathwayBrowser/#/R-HSA-1168372
